# proteoglycan binding

Organism: Saccharomyces cerevisiae S288C
Source: Gene Ontology annotations
Aspect: molecular function
Evidence codes: IPI physical interaction

Binding to a proteoglycan, any glycoprotein in which the carbohydrate units are glycosaminoglycans.

Complexes and other annotated entities (1):
- HTM1-PDI1 exomannosidase complex: enables, IPI PMID:21700223

Identifier: GO:0043394
Parent terms: is a protein binding; is a carbohydrate derivative binding
